Organism: Homo sapiens
Source: Enrichr library PFOCR Pathways 2023
Set type: genes read from a pathway figure of a published paper
Resource: https://pfocr.wikipathways.org/

Genes (19):
- HNF4A (hepatocyte nuclear factor 4 alpha)
- GSK3B (glycogen synthase kinase 3 beta)
- ZEB2 (zinc finger E-box binding homeobox 2)
- PKD2 (polycystin 2, transient receptor potential cation channel)
- SMAD2 (SMAD family member 2)
- CDC42 (cell division cycle 42)
- SMAD4 (SMAD family member 4)
- JAK2 (Janus kinase 2)
- MMP9 (matrix metallopeptidase 9)
- NTS (neurotensin)
- CDH1 (cadherin 1)
- CDH2 (cadherin 2)
- STAT3 (signal transducer and activator of transcription 3)
- EGF (epidermal growth factor)
- FOXC1 (forkhead box C1)
- CXCR1 (C-X-C motif chemokine receptor 1)
- ZEB1 (zinc finger E-box binding homeobox 1)
- MMP8 (matrix metallopeptidase 8)
- SMAD3 (SMAD family member 3)

Set: PMC6114477 F1
Study: PMC6114477
